microRNA set: VAMP4
Species: Homo sapiens
Database: miEAA, NPInter mature

microRNAs (26):
- hsa-miR-410-3p
- hsa-miR-516a-3p
- hsa-miR-4327
- hsa-miR-875-3p
- hsa-miR-4291
- hsa-miR-378a-3p
- hsa-miR-516b-3p
- hsa-miR-2054
- hsa-miR-302f
- hsa-miR-4310
- hsa-miR-4282
- hsa-miR-299-3p
- hsa-miR-130b-3p
- hsa-miR-19b-1-5p
- hsa-miR-488-3p
- hsa-miR-466
- hsa-miR-342-3p
- hsa-miR-361-3p
- hsa-miR-2276-3p
- hsa-miR-3190-5p
- hsa-miR-182-3p
- hsa-miR-450b-3p
- hsa-miR-1911-3p
- hsa-miR-19a-3p
- hsa-miR-491-3p
- hsa-miR-544a
